# bradykinesia

Organism: Mus musculus
Source: Mouse Genome Informatics, Mammalian Phenotype annotations of single-gene genotypes

decreased spontaneity and movement, without external stimulus

Genes whose perturbation gives this phenotype (43):
- Syngap1 (synaptic Ras GTPase activating protein 1 homolog (rat)): Syngap1<tm1Rlh>/Syngap1<tm1Rlh> PMID:12598599
- Ube3a (ubiquitin protein ligase E3A): Ube3a<tm1Alb>/Ube3a<tm1Alb> PMID:9808466
- Th (tyrosine hydroxylase): Th<tm2Te>/Th<tm2Te> PMID:12704806
- Pde10a (phosphodiesterase 10A): Pde10a<tm1.1Njbr>/Pde10a<tm1.1Njbr> PMID:27058446
- Flvcr2 (feline leukemia virus subgroup C cellular receptor 2): Flvcr2<tm1.2Tda>/Flvcr2<tm1.2Tda> PMID:32369453
- Htra2 (HtrA serine peptidase 2): Htra2<mnd2>/Htra2<mnd2> PMID:12009762
- Park7 (Parkinson disease (autosomal recessive, early onset) 7): Park7<tm1Shn>/Park7<tm1Shn> PMID:15721235
- Chordc1 (cysteine and histidine rich domain containing 1): Chordc1<tm1Mbra>/Chordc1<+> PMID:25678499
- Spr (sepiapterin reductase): Spr<tm1Lex>/Spr<tm1Lex> PMID:18201550
- Minar2 (membrane integral NOTCH2 associated receptor 2): Minar2<tm1b(KOMP)Wtsi>/Minar2<tm1b(KOMP)Wtsi> PMID:32954300
- Htt (huntingtin): Htt<tm6Mem>/Htt<tm8Mem> PMID:11709539
- Atp2a2 (ATPase, Ca++ transporting, cardiac muscle, slow twitch 2): Atp2a2<tm1Fwuy>/Atp2a2<tm1Fwuy> PMID:11679415
- Ctsd (cathepsin D): Ctsd<tm1Cptr>/Ctsd<tm1Cptr> PMID:7641679
- Bahcc1 (BAH domain and coiled-coil containing 1): Bahcc1<tm1Mnkm>/Bahcc1<tm1Mnkm> PMID:16807365
- Hgs (HGF-regulated tyrosine kinase substrate): Hgs<tn>/Hgs<tn>
- 2310039L15Rik (RIKEN cDNA 2310039L15 gene): 2310039L15Rik<Tg(Prnp-SNCA*A53T)23Mkle>/2310039L15Rik<+> PMID:12084935
- Vps35 (VPS35 retromer complex component): Vps35<tm1.1Hlw>/Vps35<+> PMID:33257649
- Bcat2 (branched chain aminotransferase 2, mitochondrial): Bcat2<m1Ytc>/Bcat2<m1Ytc> PMID:14755340
- Lmna (lamin A): Lmna<tm1Gbon>/Lmna<tm1Gbon> PMID:15548545
- Cyp19a1 (cytochrome P450, family 19, subfamily a, polypeptide 1): Cyp19a1<tm1Esi>/Cyp19a1<tm1Esi> PMID:11070087
- Pla2g6 (phospholipase A2, group VI): Pla2g6<tm1.1Hlw>/Pla2g6<tm1.1Hlw> PMID:30088174
- Hexb (hexosaminidase B): Hexb<tm1Rlp>/Hexb<tm1Rlp> PMID:23028353
- Ltn1 (listerin E3 ubiquitin protein ligase 1): Ltn1<lister>/Ltn1<lister> PMID:19196968
- Slc18a2 (solute carrier family 18 (vesicular monoamine), member 2): Slc18a2<tm1Edw>/Slc18a2<tm1Edw> PMID:9427250
- Pex13 (peroxisomal biogenesis factor 13): Pex13<tm1.1Crne>/Pex13<tm1.1Crne> PMID:12897163
- Foxp2 (forkhead box P2): Foxp2<tm1Momo>/Foxp2<tm1Momo> PMID:18287060
- Unc79 (unc-79 homolog): Unc79<tm1Mnkm>/Unc79<tm1Mnkm> PMID:16807365
- cod (cerebellar outflow degeneration): cod/cod
- Adcy5 (adenylate cyclase 5): Adcy5<tm1Yish>/Adcy5<tm1Yish> PMID:12665504
- Del(7Ube3a-Snrpn)1Alb: Del(7Ube3a-Snrpn)1Alb/+ PMID:10400982
- Dis3l2 (DIS3 like 3'-5' exoribonuclease 2): Dis3l2<em1Jtm>/Dis3l2<em1Jtm> PMID:29950491; Dis3l2<em3Jtm>/Dis3l2<em3Jtm> PMID:29950491
- Ntan1 (N-terminal Asn amidase): Ntan1<tm1Avar>/Ntan1<tm1Avar> PMID:10805755
- Six1 (sine oculis-related homeobox 1): Six1<tm1Kwk>/Six1<tm1Kwk> PMID:14695375
- Pgam5 (phosphoglycerate mutase family member 5): Pgam5<tm1a(EUCOMM)Wtsi>/Pgam5<tm1a(EUCOMM)Wtsi> PMID:25222142
- Foxp3 (forkhead box P3): Foxp3<tm3(HBEGF/GFP)Ayr>/Foxp3<tm3(HBEGF/GFP)Ayr> PMID:17136045
- Slc6a9 (solute carrier family 6 (neurotransmitter transporter, glycine), member 9): Slc6a9<tm1Betz>/Slc6a9<tm1Betz> PMID:14622582
- Ppargc1a (peroxisome proliferative activated receptor, gamma, coactivator 1 alpha): Ppargc1a<tm1Dpk>/Ppargc1a<tm1Dpk> PMID:32439544
- Drd2 (dopamine receptor D2): Drd2<tm1Ebo>/Drd2<tm1Ebo> PMID:7566118; Drd2<tm1Yyw>/Drd2<tm1Yyw> PMID:11069937; Drd2<tm1Schm>/Drd2<tm1Schm> PMID:10391470
- nm3: nm3/nm3 PMID:14966677
- Ireb2 (iron responsive element binding protein 2): Ireb2<tm1Roua>/Ireb2<tm1Roua> PMID:11175792
- Gli2 (GLI-Kruppel family member GLI2): Gli2<tm3(Gli1)Alj>/Gli2<tm3(Gli1)Alj> PMID:11748151
- Eml1 (echinoderm microtubule associated protein like 1): Eml1<heco>/Eml1<heco> PMID:18562329
- cab (cardiac abnormality): cab/cab PMID:478289

Identifier: MP:0005156
Synonyms: bradycinesia; reduced spontaneous movement
Parent terms: is a hypoactivity
